# 5'-nucleotidase activity

Organism: Drosophila melanogaster
Source: Gene Ontology annotations
Aspect: molecular function
Evidence codes: EXP inferred from experiment; IBA biological aspect of ancestor; IDA direct assay; IEA electronic annotation; ISS sequence or structural similarity

Catalysis of the reaction: a nucleoside 5'-phosphate + H2O = a nucleoside + phosphate.

Genes annotated directly (7):
- CG11883 (uncharacterized protein): enables, ISS PMID:21996016
- veil (veil): enables, IDA PMID:21996016; IEA; IBA
- NT5E-2 (Ecto-5'-nucleotidase 2): enables, IDA PMID:21996016; IEA; IBA
- Nt5b (5' nucleotidase B): enables, IEA; ISS; IBA
- Nt5a (5' nucleotidase A): enables, ISS
- Nt5c (5' nucleotidase C): enables, IEA; ISS
- cN-IIIB (cytosolic 5'-nucleotidase IIIB): enables, IDA PMID:23223233; EXP PMID:24603684; IEA; IBA

Shown not to apply (2):
- CG42249 (uncharacterized protein): enables, IDA PMID:21996016
- CG30103 (uncharacterized protein): enables, IDA PMID:21996016; ISS

Further genes annotated to more specific terms (1):
- CG11050 (uncharacterized protein)

Identifier: GO:0008253
Synonyms: 5' nucleotidase activity
Parent terms: is a nucleotidase activity
Child terms with annotated genes: 5'-deoxynucleotidase activity (1)
